# GTEx Kidney 20-29 vs 30-39

Organism: Homo sapiens
Source: Enrichr library GTEx Aging Signatures 2021
Set type: genes differentially expressed between older and younger samples
Resource: https://gtexportal.org/

Up-regulated or higher (250):
AARD, ABCA12, ABCC13, ACSM2B, ACY3, ADAM7, ADH6, AFM, AGXT2, AKR1B10, AKR1B15, ALK, AMPD1, ANKRD1, ANKRD30A, AQP10, AZGP1, AZGP1P1, BBOX1, BMP5, C11orf21, C11orf86, C2, C2-AS1, C4BPA,
CALML3, CALML5, CAPN9, CCL15, CCL16, CCL18, CCL23, CCL26, CCL3L3, CCL4, CCL4L2, CCR2, CD1E, CD3E, CD3G, CD52, CDC25C, CDH9, CEACAM6, CELA2A, CELA3A, CES5A, CHST13, CLEC12A, CLEC12B,
CLPS, CLRN3, CPA3, CPN1, CR2, CTRB1, CTRB2, CXCL11, CYP4A11, CYP4F2, CYP4F3, DDC, DEFB132, DHDH, DOK2, DPYS, DSG1, DTHD1, DUSP2, EDN2, ENPP7, FABP1, FAM106A, FAM111B, FAM170B,
FAM182A, FAM86KP, FCAMR, FCER1A, FGFBP1, FILNC1, FLT3, FOLH1B, FOXD3, FRMD1, G6PC1, GATD3, GDA, GJB2, GMNC, GPS2P1, GRAP2, GSTA1, GSTA2, GUCY1B2, GZMA, GZMH, GZMK, HASPIN, HECW1,
HJURP, HNF4A, IFNG, IVL, JCHAIN, KCNH6, KCNK10, KIR2DL1, KLK5, KLK7, KLRC3, KRT1, KRT14, KRT16, KRT4, KRT77, LCE1C, LCN8, LINC00239, LINC00494, LINC00845, LINC01166, LINC01291, LINC01738, LINC01843,
LINC01874, LINC01996, LINC02470, LINC02535, LMO3, LOC101926892, LOC101928228, LOC101928834, LOC105373347, LOC339685, LOC729654, LTF, MEGF11, MGST1, MMP16, MMP23A, MOGAT3, MRLN, MROH2A, MS4A2, MS4A8, MSLN, MT1H, MTNR1A, MUC13,
MUC7, MYH2, MYH6, MYH7, MYO16, NAPSB, NAT8, NAT8B, NCR1, NCR3, NHERF4, NKAIN4, NKG7, NKX2-5, NKX3-2, NMRAL2P, NPHS1, NPHS2, NPPB, NSG1, NYX, OLR1, OR6L2P, P2RY12, PAK5,
PARP4P1, PCDHAC1, PCGEM1, PLAC1, PLG, PNLIP, POSTN, PRF1, PRODH2, PRSS2, PSG4, PSG5, PTPRQ, REG1A, RFX6, RNF186, RNF186-AS1, RNY1P11, RPL10P6, RPL10P9, RPL7AP34, RPSAP11, SAA1, SAA2, SCGB1A1,
SFTPA1, SFTPB, SFTPC, SIGLEC1, SIGLEC10, SIT1, SLC10A2, SLC13A1, SLC13A2, SLC17A1, SLC17A3, SLC17A4, SLC22A12, SLC22A6, SLC22A7, SLC22A8, SLC2A2, SLC36A2, SLC47A2, SLC4A10, SLC5A12, SLC5A8, SLC6A18, SLC6A19, SLC6A20,
SMYD1, SORD2P, SPRR3, STYXL2, SYCE3, SYT14, TM4SF5, TMEM105, TMEM82, TPSAB1, TPSD1, TRPC7, TRPV5, TTC24, TUBA4B, TUBAL3, UGT1A6, UGT1A9, UMODL1-AS1, UNC45B, USP32P2, VIL1, XPNPEP2, ZBED2, ZNF890P

Down-regulated or lower (250):
A3GALT2 ADAMTS4 ADCYAP1R1 ADGRF4 ADGRF5P1 AGAP12P AKR1C2 AMZ1 ARHGEF38-IT1 ASS1P13 ATP1A4 AURKBP1 BMS1P10 BNIP3P16 BNIP3P22 BRDT C12orf71 C3P1 C6orf52 C8A CALCA CAMP CARTPT CBLN2 CBS
CCDC144A CCR7 CHCT1 CHRNG CICP27 CILP2 CLDN10-AS1 CNTNAP4 COL9A1 CPA5 CPEB1-AS1 CRHR1 CSNK2A3 CSP2 CTAGE10P CTAGE15 CTNNA3 CYP2A6 CYP4F60P CYP4F8 DAZL DDX4 DLX6 DUOXA2 DUXAP1
DYNLL2-DT EEF1A1P8 ELAVL3 ELOA2 ENPP7P6 ERVV-1 FAM230C FAM87A FAM99B FBLL1 FENDRR FEV FEZF1-AS1 FGF10-AS1 FGF23 FKTN-AS1 FOXG1 FOXL2 GABRB1 GABRR1 GADL1 GARIN5B GK3 GLP1R GNA15-DT
GOLGA6L3P GPR12 GPR179 GREM1 GREM2 GRID1-AS1 GRP GTF2I-AS1 GUSBP3 H2AP HBA1 HES7 HIF1A-AS3 HLA-DQA2 HMGB3P29 HMGB4 HNRNPKP1 HSD52 HSFX1 HSPD1P5 IFITM4P IFITM5 IGF2-AS IL6-AS1 ITIH2
KCNA1 KCND2 KCNV2 KRT18P34 KRT18P38 KRT72 KRT8P52 L1TD1 LINC00163 LINC00189 LINC00313 LINC00442 LINC00517 LINC00567 LINC00670 LINC00919 LINC01068 LINC01108 LINC01303 LINC01342 LINC01460 LINC01565 LINC01687 LINC01704 LINC01778
LINC01915 LINC01929 LINC02048 LINC02082 LINC02121 LINC02280 LINC02367 LINC02882 LOC100131496 LOC100419847 LOC100420050 LOC100422287 LOC100506444 LOC101927495 LOC101927543 LOC101927551 LOC101928682 LOC101928847 LOC101929237 LOC101929439 LOC101929532 LOC102723996 LOC105375115 LOC105375421 LOC105375787
LOC105376171 LOC154761 LOC285804 LOC286178 LOC442155 LOC643201 LOC651644 LOC729532 LOXHD1 LRTM3 LUCAT1 MAGEE2 MAL2-AS1 MAP3K2-DT MAPK8IP1P1 MGAT4C MIR122HG MIR205HG MIR7-3HG MOBP MT1A MTCO1P28 MUSK MYOCOS NOTUM
NPIPB2 OMP ONECUT1 OR10AD1 OR2A20P OVOS2P PAGE4 PCDHB8 PDCL3P6 PEX5L-AS2 PITPNM2-AS1 PSCA PSMA8 PVALEF RAPGEF4-AS1 RAX RN7SL250P RN7SL452P RNU4-2 RP1L1 RPL10P4 RPL17P50 RPL21P105 RPL21P95 RPL23AP67
RPL7AP26 RPL7P18 RPS6P11 RTL3 RUMY3 S100P SALL4 SCAND3-AS1 SCGB1C2 SCN1A-AS1 SDCBPP1 SDR16C5 SEPTIN7P1 SERPINA10 SERPINB2 SERPINE1 SERPINE3 SH2D4B SLC25A1P5 SLC30A3 SLC32A1 SLC6A1-AS1 SLC6A15 SLC6A7 SLCO4A1-AS1
SMN2 SNORA20 SPATA16 SPATA3 SPATA46 ST8SIA2 STARD6 STAT4-AS1 TAS2R43 TAS2R63P TBX15 TCHH TEX14 TFF2 TP53TG3D TPTE TRH TSPYL6 UICLM USP32P1 VHLL WDR87 ZC3H11D ZIC5 ZSWIM2
